Gene list: TRUB2
Species: Homo sapiens
Database: Enrichr library BioPlex 2017
Set type: proteins that physically interact with the named protein or belong to its complex
Resource: http://bioplex.hms.harvard.edu/

Genes (20):
RBM42, DCAF10, H1-1, MRPL4, LAMP2, CDX1, RBMX, MRPL39, YARS2, FBXW11, ZNF324B, HSPD1, ZC3H3, DDX28, TRA2A, MRPL50, GLMP, FYCO1, HNRNPA1, FASTKD2
